PMC4367834 F5
Homo sapiens, Enrichr library PFOCR Pathways 2023

Study: PMC4367834
Set type: genes read from a pathway figure of a published paper
Resource: https://pfocr.wikipathways.org/

Genes (14):
ALDH3A2 COMT CYP2D6 DDC PNMT DBH AKR1B1 SULT1A3 AR MAOA MAOB TYR TH PAH
